Disease: short stature, facial dysmorphism, and skeletal anomalies with or without cardiac anomalies 2
Species: Homo sapiens
Database: Rat Genome Database disease ontology annotations
Description: A syndrome characterized by reduced growth, thin and short long bones, distinctive facial dysmorphism, dental and skeletal abnormalities, and absence of developmental delay or intellectual disability that has material basis in homozygous or compound heterozygous mutation in the SCUBE3 gene on chromosome 6p21.31.
Identifier: DOID:0112358
Synonyms: SSFSC2
Parent terms: is a autosomal recessive disease; is a Short Stature, Facial Dysmorphism, and Skeletal Anomalies with or without Cardiac Anomalies
Evidence codes: IAGP association of genotype and phenotype

Genes annotated directly (1):
- SCUBE3 (signal peptide, CUB domain and EGF like domain containing 3): IAGP from OMIM; IAGP from ClinVar PMID:25741868
